Organism: Mus musculus
Source: Mouse Genome Informatics, Mammalian Phenotype annotations of single-gene genotypes

Genes whose perturbation gives this phenotype (20):
- Anxa7 (annexin A7): Anxa7<tm1Pll>/Anxa7<+> PMID:10570150
- Fstl3 (follistatin-like 3): Fstl3<tm1Alsc>/Fstl3<tm1Alsc> PMID:17229845
- Socs7 (suppressor of cytokine signaling 7): Socs7<tm1Wsa>/Socs7<tm1Wsa> PMID:15494444
- Agpat2 (1-acylglycerol-3-phosphate O-acyltransferase 2): Agpat2<tm1Garg>/Agpat2<tm1Garg> PMID:19187773; Agpat2<Gt(OST438470)Lex>/Agpat2<Gt(OST438470)Lex> PMID:21051554
- Gm26330 (predicted gene, 26330): Gm26330<em1Liuq>/Gm26330<em1Liuq> PMID:37329887
- Akt2 (Akt serine/threonine kinase 2): Akt2<tm1Rsg>/Akt2<tm1Rsg> PMID:19289493
- Oprm1 (opioid receptor, mu 1): Oprm1<tm1Jep>/Oprm1<tm1Jep> PMID:19221053
- Kmt2b (lysine (K)-specific methyltransferase 2B): Kmt2b<Gena263>/Kmt2b<+> PMID:23826075
- Prss3b (serine protease 3B): Prss3b<tm1.1Satom>/Prss3b<+> PMID:30487519
- Mpv17l (Mpv17 transgene, kidney disease mutant-like): Mpv17l<em1Riida>/Mpv17l<em1Riida> PMID:34883249
- Ctf1 (cardiotrophin 1): Ctf1<tm1Msd>/Ctf1<tm1Msd> PMID:21803294
- Rapgef3 (Rap guanine nucleotide exchange factor (GEF) 3): Rapgef3<tm1Skc>/Rapgef3<tm1Skc> PMID:23825225
- Pcsk2 (proprotein convertase subtilisin/kexin type 2): Pcsk2<tm1Dfs>/Pcsk2<tm1Dfs> PMID:24456331
- Lep (leptin): Lep<ob>/Lep<ob> PMID:25144618; Lep<ob>/Lep<ob> PMID:4588246; Lep<ob>/Lep<ob> PMID:17465682
- Nmf15: Nmf15/Nmf15<+>
- Tub (TUB bipartite transcription factor): Tub<tub>/Tub<tub>
- Gcgr (glucagon receptor): Gcgr<tm1Jcp>/Gcgr<tm1Jcp> PMID:21853126
- Bmal1 (basic helix-loop-helix ARNT like 1): Bmal1<tm1.2Shbi>/Bmal1<tm1.2Shbi> PMID:21966465
- Ffar4 (free fatty acid receptor 4): Ffar4<tm1Gdds>/Ffar4<tm1Gdds> PMID:22343897
- Esr2 (estrogen receptor 2 (beta)): Esr2<tm1Unc>/Esr2<tm1Unc> PMID:19366879

Further genes annotated to more specific terms (29):
- Lztfl1 (leucine zipper transcription factor-like 1)
- Rims2 (regulating synaptic membrane exocytosis 2)
- Pparg (peroxisome proliferator activated receptor gamma)
- Alms1 (ALMS1, centrosome and basal body associated)
- nmf356
- Ccdc80 (coiled-coil domain containing 80)
- Tnk1 (tyrosine kinase, non-receptor, 1)
- Thbs1 (thrombospondin 1)
- Sox9 (SRY (sex determining region Y)-box 9)
- Invs (inversin)
- Brd2 (bromodomain containing 2)
- Lepr (leptin receptor)
- Pgr (progesterone receptor)
- Atxn2 (ataxin 2)
- Cpe (carboxypeptidase E)
- Sh2b1 (SH2B adaptor protein 1)
- Pik3r1 (phosphoinositide-3-kinase regulatory subunit 1)
- Top3b (topoisomerase (DNA) III beta)
- Aldh1b1 (aldehyde dehydrogenase 1 family, member B1)
- Slc2a4 (solute carrier family 2 (facilitated glucose transporter), member 4)
- Lipe (lipase E, hormone sensitive type)
- Men1 (multiple endocrine neoplasia 1)
- Pax2 (paired box 2)
- Scg5 (secretogranin V)
- Pik3cb (phosphatidylinositol-4,5-bisphosphate 3-kinase catalytic subunit beta)
- Ehd4 (EH-domain containing 4)
- Pdpk1 (3-phosphoinositide dependent protein kinase 1)
- Gdf11 (growth differentiation factor 11)
- Wdr13 (WD repeat domain 13)

Phenotype: enlarged pancreatic islets
increase in the size of the clusters of hormone-producing cells that are scattered throughout the pancreas
Identifier: MP:0009171
Synonyms: enlarged islands of Langerhans; enlarged islet cell; enlarged islet of Langerhans; increased islands of Langerhans size; increased islet cell size; increased islet of Langerhans size
Parent terms: is a abnormal pancreatic islet size
Child terms with annotated genes: pancreatic islet hyperplasia (34)
